# pleural tuberculosis

Organism: Rattus norvegicus
Source: Alliance of Genome Resources disease annotations
Evidence codes: IEA electronic annotation

An extrapulmonary tuberculosis that results in lymphocyte-predominant exudative pleural effusion, located in pleura. This results from an allergic response to tuberculoprotein causing the permeabiltity of the pleural vasculature to alter leading to a sub-pleural caseous focus rupture into the pleural sac.

Associated genes (12):
- Tnc (tenascin C): marker via orthology, IEA based on TNC (Hsa)
- Mmp9 (matrix metallopeptidase 9): marker via orthology, IEA based on MMP9 (Hsa)
- Il27 (interleukin 27): marker via orthology, IEA based on IL27 (Hsa)
- Il33 (interleukin 33): marker via orthology, IEA based on IL33 (Hsa)
- Foxp3 (forkhead box P3): marker via orthology, IEA based on FOXP3 (Hsa)
- Ccr2 (C-C motif chemokine receptor 2): implicated via orthology, IEA based on CCR2 (Hsa)
- Tlr4 (toll-like receptor 4): marker via orthology, IEA based on TLR4 (Hsa)
- Ccl22 (C-C motif chemokine ligand 22): marker via orthology, IEA based on CCL22 (Hsa)
- Ccr5 (C-C motif chemokine receptor 5): marker via orthology, IEA based on CCR5 (Hsa)
- Il1b (interleukin 1 beta): implicated via orthology, IEA based on IL1B (Hsa)
- Il1rn (interleukin 1 receptor antagonist): implicated via orthology, IEA based on IL1RN (Hsa)
- Ada (adenosine deaminase): marker via orthology, IEA based on ADA (Hsa)

Identifier: DOID:106
Synonyms: Pearly disease; pleural tuberculoses; tuberculosis of pleura; tuberculous pleurisy; tuberculous pleurisy in primary progressive tuberculosis; tuberculous pleuritis
Parent terms: is a extrapulmonary tuberculosis; is a allergic disease; is a pleural disease; is a Respiratory Tract Infections
